immunodeficiency 93
Rattus norvegicus, Alliance of Genome Resources disease annotations

A primary immunodeficiency disease that is characterized by onset of recurrent viral and bacterial infections, particularly with encapsulated bacteria, and hypertrophic cardiomyopathy in the first months or years of life and that has material basis in homozygous or compound heterozygous mutation in the FNIP1 gene on chromosome 5q31.

Identifier: DOID:0061063
Synonyms: IMD93; immunodeficiency 93 and hypertrophic cardiomyopathy
Parent terms: is a autosomal recessive disease; is a hypertrophic cardiomyopathy; is a primary immunodeficiency disease
Evidence codes: IEA electronic annotation

Associated genes (1):
- Fnip1 (folliculin interacting protein 1): implicated via orthology, IEA based on FNIP1 (Hsa)
